r5 part of dorsal parvicellular reticular formation
Mus musculus (genes given as human orthologs), Harmonizome dataset Allen Brain Atlas Adult Mouse Brain Tissue Gene Expression Profiles

Set type: tissue
Association: gene-tissue associations by differential expression of gene across tissues
Measurement: gene expression by in situ hybridization

High expression (398):
ACAD11, DIS3, GMPR, CHAT, TYW2, PIGO, TMEM102, TTI2, NSD1, CD109, CEP290, GLIS2, QTRT2, DDX52, SFTPC, TMEM81, SEC14L4, RUVBL2, ARB2A, ZBTB25, TMEM86B, ADAM23, FMO3, EPHB2, TREX2,
CCDC68, UBR1, PCSK7, WDR7, GPR107, KRT13, LRRC61, DDX51, SAXO6, HDX, FBXO7, SPDYA, NOD1, JAKMIP2, LSM3, SMAD6, BTBD2, PPL, N4BP2, UBE2R2, LYSMD1, OR13G1, RNF223, MPLKIP, MS4A5,
TMEM87A, LOC390937, SS18L2, ZGRF1, PHF6, BEND6, ZDHHC1, TRIM72, P2RY2, MRGPRF, MTPAP, SYT3, ZSCAN22, NUP54, SLC27A2, SCAMP1, PHOX2B, KCNQ4, SCGB3A1, TEKT5, CEP250, GP6, APMAP, TMEM25, PSTK,
OOEP, GPC2, URB2, EPC2, FBXO5, AOC2, FERMT3, GPATCH11, TRADD, BRI3, SLC7A7, ARL4C, POMT1, TRAPPC12, GGA3, MUC5B, TNNI1, ZNF502, KCNJ1, PPIG, DSC1, RGP1, SEC31A, TIMM9, ZMYM1,
HIKESHI, LARP7, SALL4, DOK3, BABAM1, DTWD2, SYNCRIP, CA1, NAALADL1, ASB14, CMPK2, EHMT2, RECQL, KLF8, TMEM260, CRYGB, CD151, CAND1, STAR, CELSR2, ORC1, SIX6, BBS2, TATDN1, FLNC,
TGM1, AKTIP, PUS7L, KNOP1, STK31, MOGS, DPCD, NR1H2, HSPB2, BRICD5, FDXR, FAM120B, COL14A1, PRMT1, ABCB9, TTC33, NKRF, PAX8, CREB3L2, FTSJ1, HOXC10, MAPK8IP1, GLS2, MIEN1, GSTM3,
SLC37A4, PFN3, DCP2, TNK2, C1orf159, WDR5B, MUTYH, CRYGN, CPN2, CYB5R2, TMEM80, TRAF1, THEM6, YTHDF3, SURF2, SENP5, EPM2A, LRRC75B, CHMP3, INO80D, FKBP2, AGPS, CYP2U1, DCUN1D4, SMIM19,
TSKS, NPAS3, TM2D1, ARL14EPL, UBL3, MTIF3, SOWAHD, NDUFS6, GEMIN8, FCHSD2, FARSA, ELMOD2, ASIC5, KLHDC7A, C3orf62, MOB2, PNKD, MFSD8, ENO3, GTPBP3, NIPA1, IHH, PAIP2B, SGCA, PGAP4,
IFFO1, VSX1, ZC3HC1, VPS41, CENPL, SCAPER, CDX4, FBLN7, ERAL1, KLHL6, BEST2, CDK2AP1, MAGEA11, TMEM207, WDR81, CCDC117, NDUFA9, CHPF, PIGB, ERCC5, PRCP, ALKBH6, STAM, TERB2, NUDT5,
RPL37, SAP30L, HTRA4, TRARG1, TMEM231, TTK, CAPRIN1, GPR143, ZNF444, LSG1, SIAH3, RABEPK, USP33, EDEM3, RPAIN, CSNK1G2, E2F6, PEDS1, C5orf47, CCDC198, PTCD2, ZNF354B, EXOC3L1, POC5, RAD1,
SFMBT1, GULP1, ATP23, KCND1, BET1L, FES, ERMP1, VAMP8, GLRA4, SDF2, CPVL, SPINK5, ADAM9, THNSL1, KLHL40, MRPL46, LSM4, SKP1, GLRX, GZMH, SEC23IP, POLRMT, MRPL22, INTS6L, EID3,
MMP13, CCDC87, SIMC1, RRN3, SLCO2B1, CASP14, HJURP, PRIMPOL, PDRG1, CAPZA1, MRS2, TPRA1, BUD23, UPK3BL1, WASHC3, MRPL47, SGCD, RNF113A, ARHGAP15, RBAK, IL7, ARHGEF18, TIGD3, GPR18, BPIFC,
MRPS2, UFSP2, SLC10A3, SMIM1, EIF2AK1, PHLDA2, BORA, PAPPA, HPD, LRP3, HAGHL, RWDD1, AARS1, VIRMA, PWWP2B, TOMM34, ZNF519, MRPS10, DIPK1A, TCAIM, LGI3, PTPRCAP, NAP1L4, HEXIM2, RNASEH2C,
CPA2, ENAH, CHD6, HOXC11, NFATC2, GNE, MARCHF5, ASAH2, CCDC110, GLRB, FGD1, TBC1D2, EPRS1, TBC1D2B, DCAF15, PTGES3, YEATS2, UIMC1, GMPPA, DMRT3, SLC9A7, UBE2M, RFK, MARF1, GLB1L,
MMP21, HYCC1, LIN54, CACNG2, PHOSPHO1, RND1, CNNM2, LIPF, CFAP221, SGCB, USP48, MRE11, STPG3, SPATA31F1, SPATA21, EIF4B, TMX3, SVIP, B9D1, ADAMTS17, MSANTD3, OR4C3, HMGXB4, VIPR2, NR2C2AP,
CCDC85B, MRPS35, EXOC2, PARP2, ITGA9, B3GALT5, PGS1, GMNN, MSH2, CREBL2, DTX2, PROP1, APLP1, ATP6V0E2, VTA1, SNIP1, BCKDHB, SLC38A9, EDA2R, MRPL20, SAR1B, GPSM1, ADAMTS3

Low expression (336):
C16orf96 LCN10 FXYD1 NPFF TMEM95 PCDHGA6 CIMIP6 OR52I2 PNLIPRP2 C1QTNF2 HK3 CD19 TBC1D21 EPOR SLC25A35 SYTL4 MYOM3 FRMPD2 CSF2RA LRRK2 FCER1G RBBP8 RGMA STXBP2 FOS
RGL3 ZNF354A PRRC1 NSMCE4A OSBPL3 BTNL2 CD79A TTLL6 TRPC7 SUCLG2 TMEM119 CDC6 SPNS3 PRR14 SMAD2 FER1L5 ASPN CLDN4 SLC25A38 NFKBIL1 IFI44L RTCB TMEM168 FANCC UNC5D
FOXF2 CCN1 HOXB1 GOLGA2 VWA3A TMEM164 SLC47A1 SMTNL2 COMMD3-BMI1 LSR CYYR1 OR4K2 OSGEP SLC12A7 SLC66A2 CNTNAP3 SLC39A1 GPR161 GLCE AQR UHRF1 SERPINA7 PROX1 FANCB KDM6A
GZMA ACKR2 SELENOV LCN6 UBE2Z CATSPERG ARL4A APOBEC4 MRGPRX4 EIF4EBP1 MAOB CASP7 IL16 ICAM2 LURAP1 SMC1B NEMP1 MCM3 ALOX12 PCDHGA7 TMEM237 DNASE1L3 KIRREL2 C8orf76 TRPC3
RPP25 TPD52 SLC26A11 MYOD1 TOM1L1 CRIP1 F3 SMTN RGS8 IGFBP1 PPRC1 PLA1A RHOBTB2 SCN7A FBXW4 CYP4F12 ZDHHC23 FAM217A SH3YL1 ZNF641 MSX1 CSHL1 IYD SLCO2A1 IL10RB
PRSS57 SEMA3G LGR6 CCL25 SLC1A3 OSR1 BPIFA3 GBP5 TMEM179B PPIL6 FSHR RBFOX2 CYP7B1 FSD2 SLC9A3 NOS3 MAJIN COL8A1 PTCRA FAM107A PDZD11 C3orf52 GPX7 TAF6 SAP30BP
DXO FFAR3 STON1 TRAF4 SYT1 SLC25A18 RIPOR2 FAM181B TDP1 GPC6 OCIAD2 SRSF9 CBY1 HM13 SOX4 AGMO ALDH6A1 HMGCR GPR142 LY6G6C PCCA CDH1 LLGL2 ACSS1 SLC9A5
UNK FJX1 TCP11L2 RBM4B SCARF1 SH2D4B METTL22 SNX33 AEBP1 LOC100129924 CEP57L1 IFT56 KLF4 RTP2 WIZ KLRB1 MPZL3 CTSG COL8A2 GASK1B CES4A STOML3 RAMP2 OR5J2 GPR146
FBXL16 LYG1 SEMA3B TSPAN10 C10orf71 ZPLD1 TOM1 FERRY3 SLC14A2 GARIN1B RAG1 SAR1A CD300E SNRNP40 FANCL ZNF551 WIPF1 HOXA9 GRM1 CPNE2 EMC2 LAMA4 C1QC NECAP2 C10orf53
SSR3 SH3BP2 GLDC DNMT3L NEURL2 BPIFB2 OXCT1 SLC6A16 GATA3 TXNDC2 GPR26 MPPED2 C11orf91 CCR8 RBPMS ZNF865 SLC2A13 OR51D1 ZNF346 ACSL4 ISX MYO1E MAST3 CLCN1 SERGEF
SLC6A20 OR1L6 HOOK1 PIM1 UCMA DTX3 FAT4 ABCB7 RTL6 PDX1 GPR15 NDST1 PRG2 BEX4 MYO9B FCSK SH3RF3 TEX55 SDC3 DUSP2 C1QTNF3 TRPV4 TNFSF4 SLC1A5 LOC102288414
TMEM38A VSTM4 ARMC12 MARVELD1 NPAS2 C3AR1 C12orf57 NEMP2 USP2 XPO1 CDC42EP4 WDR64 EMX2 HIPK2 TSNAX MFSD11 RDH5 CASP2 MAP4K1 RBM39 ANO2 KRI1 PCK2 ZBTB2 MDM4
PSMG3 KCNG3 IVNS1ABP CPNE5 HNRNPF MND1 RNF2 ID2 ERG DOCK5 ACTL7B TFAP2D LAX1 ACVR2A ZNF275 MAD2L1 ULBP1 ZKSCAN5 MCFD2 COL9A2 AKR1C4 RASD2 SLC46A2 TBC1D16 SULT1C2
NT5DC3 RASSF1 CCBE1 ALG3 ATG9B CDH11 RCN3 NFYA RFLNB SPINK8 UGT2A2
